hepatocellular adenoma
Mus musculus, Alliance of Genome Resources disease annotations

A liver benign neoplasm that is located in liver cells and that is composed_of epithelial tissue in which tumor cells form glands or glandlike structures.

Identifier: DOID:0050868
Synonyms: Benign Hepatoma; benign hepatomas; hepatocellular adenomas; liver cell adenoma; liver cell adenomas
Parent terms: is a adenoma; is a liver benign neoplasm
Child terms with annotated genes: familial hepatic adenoma (1)
Evidence codes: IEA electronic annotation; TAS traceable author statement

Associated genes (7):
- A2m (alpha-2-macroglobulin): marker via orthology, IEA based on A2m (Rno)
- Carm1 (coactivator-associated arginine methyltransferase 1): marker via orthology, IEA based on Carm1 (Rno)
- Cyp2e1 (cytochrome P450, family 2, subfamily e, polypeptide 1): marker via orthology, IEA based on Cyp2e1 (Rno)
- Hnf1a (HNF1 homeobox A): implicated via orthology, IEA based on HNF1A (Hsa); IEA based on HNF1A (Hsa), Hnf1a (Rno)
- Hp (haptoglobin): marker via orthology, IEA based on Hp (Rno)
- Kras (Kras proto-oncogene, GTPase): implicated via orthology, IEA based on Kras (Rno)
- Ptpn11 (protein tyrosine phosphatase, non-receptor type 11): implicated, TAS (Ptpn11<tm1Gsf>) PMID:21575863
